Organism: Bos taurus
Source: Gene Ontology annotations
Aspect: biological process
Evidence codes: IEA electronic annotation

Genes annotated directly (1):
- NEDD4L (NEDD4 like E3 ubiquitin protein ligase): involved in, IEA

GO term: negative regulation of sodium ion import across plasma membrane
Any process that stops, prevents or reduces the frequency, rate or extent of sodium ion import across the plasma membrane.
Identifier: GO:1903783
Synonyms: down regulation of sodium ion import across plasma membrane; down-regulation of sodium ion import across plasma membrane; downregulation of sodium ion import across plasma membrane
Parent terms: is a negative regulation of sodium ion transmembrane transport; is a regulation of sodium ion import across plasma membrane
Regulates: negatively regulates sodium ion import across plasma membrane
